Organism: Canis lupus familiaris
Source: Gene Ontology annotations
Aspect: biological process
Evidence codes: IEA electronic annotation

Genes annotated directly (1):
- SNX5 (sorting nexin 5): involved in, IEA

Further genes annotated to more specific terms (5):
- MAPKAPK3 (MAPK activated protein kinase 3)
- PYCARD (PYD and CARD domain containing)
- MAPKAPK2 (MAPK activated protein kinase 2)
- CARMIL1 (capping protein regulator and myosin 1 linker 1)
- DOCK2 (dedicator of cytokinesis 2)

GO term: pinocytosis
An endocytosis process that results in the uptake of liquid material by cells from their external environment; literally 'cell drinking'. Liquid is enclosed in vesicles, called pinosomes, formed by invagination of the plasma membrane.
Identifier: GO:0006907
Synonyms: fluid-phase endocytosis
Parent terms: is a endocytosis
Child terms with annotated genes: macropinocytosis (5)
